GO0060272 embryonic skeletal joint morphogenesis
Mus musculus, miEAA, miRWalk GO mature

microRNAs (7):
- mmu-miR-106b-5p
- mmu-miR-17-5p
- mmu-miR-181a-5p
- mmu-miR-20a-5p
- mmu-miR-29a-3p
- mmu-miR-29b-3p
- mmu-miR-324-3p
